Organism: Homo sapiens
Source: DGIdb

Targets (13):
- ABCB1 (ATP binding cassette subfamily B member 1): PharmGKB
- CYP1A2 (cytochrome P450 family 1 subfamily A member 2): DTC
- CYP2C19 (cytochrome P450 family 2 subfamily C member 19): DTC, PharmGKB
- CYP2D6 (cytochrome P450 family 2 subfamily D member 6 (gene/pseudogene)): DTC
- CYP3A4 (cytochrome P450 family 3 subfamily A member 4): DTC
- FCGR3A (Fc gamma receptor IIIa): NCI
- HRH2 (histamine receptor H2): inhibitor; ChEMBL, GuideToPharmacology, TEND, TTD, TdgClinicalTrial
- NOS1 (nitric oxide synthase 1): NCI
- POLK (DNA polymerase kappa): DTC
- SLC22A2 (solute carrier family 22 member 2): DTC
- SLC29A4 (solute carrier family 29 member 4): inhibitor; GuideToPharmacology
- SLC47A1 (solute carrier family 47 member 1): inhibitor; GuideToPharmacology
- SLC47A2 (solute carrier family 47 member 2): inhibitor; GuideToPharmacology

Compound: CIMETIDINE
